# larval olfactory receptor neuron Or33a

Organism: Drosophila melanogaster
Source: Alliance of Genome Resources curated wild-type expression

Larval olfactory receptor neuron (ORN) that expresses Or33a and outputs to larval uniglomerular projection neuron 33a in glomerulus 33a.

Genes expressed here (1):
- Or33a (Odorant receptor 33a): (larval stage, in situ reporter) PMID:19502424

Identifier: FBbt:00100423
Synonyms: larval odorant receptor neuron Or33a; larval olfactory sensory neuron Or33a; larval ORN Or33a; larval OSN Or33a; ORN (Or33a); OSN (Or33a)
Parent terms: is a olfactory receptor neuron of dorsal organ
